GO term: establishment of Sertoli cell barrier
Species: Rattus norvegicus
Database: Gene Ontology annotations
Description: Establishment of a structure near the basement membrane in adjacent Sertoli cells of the seminiferous epithelium for maintaining spermatogenesis. The structure consists of tight junctions, basal ectoplasmic specializations, and desmosome-like junctions.
Identifier: GO:0097368
Synonyms: establishment of blood-testis barrier; establishment of BTB; establishment of SCB
Parent terms: is a Sertoli cell development
Aspect: biological process
Evidence codes: IDA direct assay; IEA electronic annotation; IEP expression pattern; IMP mutant phenotype; ISO sequence orthology

Genes annotated directly (8):
- Icam1 (intercellular adhesion molecule 1): involved in, IDA PMID:22976294
- Rab13 (RAB13, member RAS oncogene family): involved in, IMP PMID:23419316
- Itgb1 (integrin subunit beta 1): involved in, IEP PMID:22872576
- Sgms1 (sphingomyelin synthase 1): acts upstream of or within, ISO
- Arid4b (AT-rich interaction domain 4B): acts upstream of or within, ISO
- Arid4a (AT-rich interaction domain 4A): acts upstream of or within, ISO | involved in, IEA
- Axdnd1 (axonemal dynein light chain domain containing 1): acts upstream of or within, ISO
- Flna (filamin A): involved in, IMP PMID:22872576
